epithelial to mesenchymal transition (GO:0001837)
Drosophila melanogaster, FlyEnrichr library GO Biological Process GeneRIF

Set type: genes linked to the term through PubMed papers that mention both

Genes (9):
Rox8 sqh Nop60B Dscam1 baz sna sktl twi ban
